# GOMF_DNA_DNA_TETHERING_ACTIVITY

Organism: Homo sapiens
Source: MSigDB 2026.2.Hs, GO molecular function

DNA-DNA tethering activity

Members (8):
- AHDC1 (AT-hook DNA binding motif containing 1)
- CASC11 (cancer susceptibility 11)
- PCBP2 (poly(rC) binding protein 2)
- MSL2 (MSL complex subunit 2)
- LINC00941 (long independently transcribed non-coding RNA 941)
- CTCF (CCCTC-binding factor)
- ZIC1 (Zic family zinc finger 1)
- RUVBL2 (RuvB like AAA ATPase 2)

Exact source: GO:0106260
